Set: FADS3
Species: Homo sapiens
Database: Harmonizome dataset Pathway Commons Protein-Protein Interactions
Description: fatty acid desaturase 3. The protein encoded by this gene is a member of the fatty acid desaturase (FADS) gene family. Desaturase enzymes regulate unsaturation of fatty acids through the introduction of double bonds between defined carbons of the fatty acyl chain. FADS family members are considered fusion products composed of an N-terminal cytochrome b5-like domain and a C-terminal multiple membrane-spanning desaturase portion, both of which are characterized by conserved histidine motifs. This gene is clustered with family members FADS1 and FADS2 at 11q12-q13.1; this cluster is thought to have arisen evolutionarily from gene duplication based on its similar exon/intron organization. [provided by RefSeq, Jul 2008] (NCBI Entrez Gene Database, 3995)
Link: http://www.ncbi.nlm.nih.gov/gene/3995
Set type: interacting protein
Association: protein-protein associations from low-throughput or high-throughput protein-protein interaction data
Measurement: association by data aggregation

Genes (4):
MAX MYC ONECUT1 UBC
